# RP6-99M1.2

Organism: Homo sapiens
Source: miEAA, NPInter mature

microRNAs (33):
hsa-miR-106a-3p hsa-miR-106b-3p hsa-miR-1298-5p hsa-miR-136-3p hsa-miR-140-3p hsa-miR-15b-5p hsa-miR-181b-3p hsa-miR-20b-3p hsa-miR-214-5p hsa-miR-302a-3p hsa-miR-302b-3p hsa-miR-302d-3p hsa-miR-302e hsa-miR-324-3p hsa-miR-34a-3p hsa-miR-363-5p hsa-miR-371a-3p hsa-miR-372-3p hsa-miR-373-3p hsa-miR-382-5p hsa-miR-424-5p hsa-miR-486-3p hsa-miR-487b-3p hsa-miR-495-3p hsa-miR-519d-3p
hsa-miR-520a-5p hsa-miR-520b-3p hsa-miR-520c-3p hsa-miR-520d-5p hsa-miR-520e-3p hsa-miR-520f-3p hsa-miR-526b-3p hsa-miR-93-3p
